Organism: Homo sapiens
Source: Harmonizome dataset HMDB Metabolites of Enzymes
Set type: metabolite
Association: protein-metabolite associations by manual literature curation
Measurement: association by literature curation

Genes (34):
- APOA1 (apolipoprotein A1)
- APOA4 (apolipoprotein A4)
- APOA5 (apolipoprotein A5)
- APOB (apolipoprotein B)
- APOC3 (apolipoprotein C3)
- APOE (apolipoprotein E)
- CD36 (CD36 molecule (CD36 blood group))
- CEL (carboxyl ester lipase)
- CES1 (carboxylesterase 1)
- CETP (cholesteryl ester transfer protein)
- CPT1A (carnitine palmitoyltransferase 1A)
- CPT1B (carnitine palmitoyltransferase 1B)
- CPT2 (carnitine palmitoyltransferase 2)
- DGAT1 (diacylglycerol O-acyltransferase 1)
- DGAT2 (diacylglycerol O-acyltransferase 2)
- LIPA (lipase A, lysosomal acid type)
- LIPC (lipase C, hepatic type)
- LIPE (lipase E, hormone sensitive type)
- LIPF (lipase F, gastric type)
- LIPG (lipase G, endothelial type)
- LPL (lipoprotein lipase)
- MGLL (monoglyceride lipase)
- MOGAT1 (monoacylglycerol O-acyltransferase 1)
- MOGAT2 (monoacylglycerol O-acyltransferase 2)
- MOGAT3 (monoacylglycerol O-acyltransferase 3)
- MTTP (microsomal triglyceride transfer protein)
- P4HB (prolyl 4-hydroxylase subunit beta)
- PLB1 (phospholipase B1)
- PNLIP (pancreatic lipase)
- PNLIPRP1 (pancreatic lipase related protein 1)
- PNLIPRP2 (pancreatic lipase related protein 2 (gene/pseudogene))
- PNPLA3 (patatin like domain 3, 1-acylglycerol-3-phosphate O-acyltransferase)
- PNPLA4 (patatin like domain 4, phospholipase and triacylglycerol lipase)
- SLC27A1 (solute carrier family 27 member 1)

Gene list: TG(20:3n6/22:1(13Z)/20:4(5Z,8Z,11Z,14Z))
Link: http://www.hmdb.ca/metabolites/HMDB53810
